# regulation of eye photoreceptor cell development (GO:0042478)

Organism: Danio rerio
Source: FishEnrichr library GO Biological Process GeneRIF Predicted zscore
Set type: genes predicted for the term from their co-expression with genes already linked to it

Genes (73):
abrab, appa, asic1a, atp6v0cb, atp6v1aa, bdh2, c1qtnf4, cacna1aa, cacna1ab, calb2b, cep290, chrna6, clstn1, cntn1b, crb1, dclk2a, draxina, elavl4, elovl4b, fezf2, foxo3b, fscn2b, gatd3l, gja10b, gjd2b,
glra1, gnb1a, gnb5b, guca1ab.1, hmx1, hs3st3l, inab, irx4a, ldb2a, lmo4b, LOC100149700, LOC101883726, lrp2a, mab21l1, mul2, ndrg1b, ndrg4, neurod1, nme2a, nrl, olfm1a, opn1lw1, opn1lw2, opn4.1, otx2b,
pax6a, pax6b, pcdh15a, pde6c, pdha1b, prnpa, rax, rbp3, rho, rhol, sema6d, six3b, six7, slc17a7a, slc6a9, tet3, thrb, vamp2, vax2, vsx1, vsx2, zic1, zic2a
